Gene list: mir367
Species: Homo sapiens
Database: Harmonizome dataset GeneRIF Biological Term Annotations
Description: microRNA 367. microRNAs (miRNAs) are short (20-24 nt) non-coding RNAs that are involved in post-transcriptional regulation of gene expression in multicellular organisms by affecting both the stability and translation of mRNAs. miRNAs are transcribed by RNA polymerase II as part of capped and polyadenylated primary transcripts (pri-miRNAs) that can be either protein-coding or non-coding. The primary transcript is cleaved by the Drosha ribonuclease III enzyme to produce an approximately 70-nt stem-loop precursor miRNA (pre-miRNA), which is further cleaved by the cytoplasmic Dicer ribonuclease to generate the mature miRNA and antisense miRNA star (miRNA*) products. The mature miRNA is incorporated into a RNA-induced silencing complex (RISC), which recognizes target mRNAs through imperfect base pairing with the miRNA and most commonly results in translational inhibition or destabilization of the target mRNA. The RefSeq represents the predicted microRNA stem-loop. [provided by RefSeq, Sep 2009] (NCBI Entrez Gene Database, 442912)
Set type: biological term
Association: gene-biological term associations from literature-supported statements describing functions of genes
Measurement: association by literature curation

Genes (3):
- MIR367 (microRNA 367)
- MIR145 (microRNA 145)
- RYR3 (ryanodine receptor 3)
